Organism: Bos taurus
Source: Gene Ontology annotations
Aspect: biological process
Evidence codes: IEA electronic annotation

Genes annotated directly (1):
- MMP9 (matrix metallopeptidase 9): involved in, IEA

Further genes annotated to more specific terms (1):
OSR1

GO term: negative regulation of epithelial cell differentiation involved in kidney development
Any process that stops, prevents or reduces the frequency, rate or extent of epithelial cell differentiation involved in kidney development.
Identifier: GO:2000697
Parent terms: is a negative regulation of epithelial cell differentiation; is a regulation of epithelial cell differentiation involved in kidney development
Regulates: negatively regulates epithelial cell differentiation involved in kidney development
Child terms with annotated genes: negative regulation of nephron tubule epithelial cell differentiation (1)
